# WAY-643848

Organism: Homo sapiens
Source: Probes & Drugs

Targets (11):
- ALDH1A1 (aldehyde dehydrogenase 1 family member A1): biochemical pActivity 4.7
- HPGD (15-hydroxyprostaglandin dehydrogenase): biochemical pActivity 4.75
- KMT2A (lysine methyltransferase 2A): biochemical pActivity 4.8
- LMNA (lamin A/C): biochemical pActivity 4.85
- MEN1 (menin 1): biochemical pActivity 4.8
- NPC1 (NPC intracellular cholesterol transporter 1): biochemical pActivity 5.4
- POLB (DNA polymerase beta): biochemical pActivity 6.15
- RAB9A (RAB9A, member RAS oncogene family): biochemical pActivity 6.15
- RORC (RAR related orphan receptor C): biochemical pActivity 5.43
- SMN1 (survival of motor neuron 1, telomeric): biochemical pActivity 6.3
- TIMM23 (translocase of inner mitochondrial membrane 23): biochemical pActivity 4.84
